Organism: Homo sapiens
Source: Harmonizome dataset CTD Gene-Disease Associations (part 1 of 3)
Set type: disease
Association: gene-disease associations by manual literature curation
Measurement: association by literature curation

Genes (7049):
CALM1, VPS13D, STS, SORBS2, CSHL1, CNR1, SETBP1, SERPINB6, SIPA1L1, CYP2D6, RYK, NID1, CTSD, SCD5, RFNG, FGF1, STIM2, MAP4, RPS28, DRD2, APBB2, LARGE1, SCD, PRKD3, TNF,
GRB14, APP, IGFBP5, CLIC4, DYNC1LI2, ABCG1, SPTBN1, NEK7, CAV1, HTR2C, NDC1, GH1, FSTL1, ANXA2, ANXA5, MEST, MMP12, GNB3, SPARC, CD36, ACADM, NPR3, LEP, RAMP2, NDUFB9,
DNAH11, PRPS1, MYO1B, MYO10, LPGAT1, BCAT1, SESTD1, OXT, COPG2, HYCC2, ZWILCH, TPM4, HDHD2, ARHGEF12, SEPSECS, FBLN2, LBP, GHRL, OSBPL8, ZDHHC2, SLU7, ADIPOQ, PCYOX1, PPARD, MAPRE1,
IPO11, PALM2AKAP2, ME1, FEZ2, MPRIP, POMC, VIM, PIK3CA, GDF15, GSN, PALLD, FBXO21, IQGAP1, INSIG2, RPS8, RPL28, TSEN2, CAVIN1, CAT, FAS, PPARG, SREBF1, IL6, SOD1, VCAM1,
ABCB1, CYP3A4, PTGS2, NR3C1, AKT1, VEGFA, RELA, IGF1, FASN, NOS2, MAPK1, ICAM1, CASP3, IL1B, PRL, SERPINE1, IRS1, HMGCS1, MAPK3, CCL2, SOD2, FSHB, GSK3B, TGFB1, EDN1,
IL4, TP53, BCL2, INS, CCND1, NCF1, LHB, NOS3, IL10, IFNG, BDNF, AR, COL1A1, CPT1A, BAX, PPARA, SLC2A4, PCK1, NFKB1, IGFBP1, CYP1A2, MAPK8, HMOX1, HMGCR, ABCG2,
BCL2L1, NFE2L2, LPL, UCP2, CYBA, JUN, HIF1A, EGR1, ACACA, CASP8, CYP2E1, DUSP1, FOS, MSMO1, CCL5, CYP1A1, TH, IGFBP3, GSTP1, NFKBIA, INSR, IGF1R, CXCL8, VLDLR, LDLR,
CTNNB1, FASLG, CDKN1A, CEBPB, AGT, CRP, MAP2K1, PPARGC1A, CCND2, APOB, IRS2, STAR, CCN2, NR1I3, MMP2, BAD, CASP9, APOE, ACOX1, FN1, MAPK14, MMP9, ACACB, GSR, TIMP3,
SPP1, SLC2A3, HMGCS2, EGFR, CDKN1B, PCNA, ATF3, SCARB1, STAT1, CXCL10, HSPA5, STAT3, MYC, ACTA2, CYP17A1, FOSL1, CYP1B1, PRLR, CREB1, TAGLN, GPX1, NUPR1, ESR1, MKI67, NR1I2,
GADD45A, CYBB, FABP1, PLAT, TNFSF10, CEBPA, NQO1, C3, HSD11B1, CASP7, VASN, MAOA, ALDH1A1, SLC2A1, ALB, PNPLA2, FKBP5, CXCR4, CDK2, PARP1, GHR, TPM1, PLA2G2A, SLC2A2, FADS2,
GSTM3, PDK4, ASNS, ID2, NR0B2, CD68, CFLAR, HMGB2, GJA1, IL2, CCND3, DDIT4, FABP4, CITED2, INSIG1, GPX3, GSTM1, CDK1, GSTA2, SLC40A1, MPO, COL1A2, CXCL12, DCN, FMO1,
HSD11B2, F2R, DDIT3, TK1, CDK4, SLC22A2, CYP11A1, HSPB1, CCNB1, POR, TIMP1, GPT, CCNE1, HNF4A, DNMT1, CD14, KLF4, CYP2C9, IGF2, ACAA2, TFRC, FOXO1, SLC20A1, CCL3, PIK3R1,
CCNA2, ACSL5, COL3A1, SQSTM1, NOX4, LSS, EDNRB, DEPP1, TGFB2, CLDN1, NAMPT, ATP2A2, PLA2G4A, ECH1, CP, HSPE1, GOT1, CA2, CYP19A1, TNFRSF11B, GFAP, SGK1, CXCL1, MMP13, CKS1B,
F2, C1QA, THBS1, CYP2C19, NR4A1, GPAM, DGAT2, RB1, ANXA3, LIPC, RELN, ATF4, BIRC5, FOXO3, NR1H4, CYP2C8, ACLY, TGFB3, CFB, ASS1, ABCA1, CYCS, TJP1, CSRP3, TXNIP,
G6PC1, ENO3, NCOA1, GAD1, ELOVL6, PRKCA, OLFML3, MMP3, IGFBP4, FGF21, MGP, CYP7A1, HSPA1B, ITGAV, SDC2, ELF3, COX8BP, B2M, NR1H3, CALR, NR1D1, LDHB, EIF4EBP1, CYP2B6, LGALS1,
HSP90B1, ARG1, NDRG1, SOCS3, TNFSF11, ABCB11, CSF2, IL1A, EIF2S1, PLAU, CDH1, APOC3, SLC27A2, ARPC1B, MAOB, RAD51, ZFP36, ABCC2, PER1, H2AX, MAP2K6, SULT1A1, CX3CL1, IL5, APAF1,
F3, IDI1, INHBA, UGT1A1, EPHX2, XBP1, ABCC3, TLR4, ADM, RETN, COL18A1, ACP5, LCN2, AHR, TGFA, MGLL, DUSP6, CTSL, ACTB, SIRT1, BMAL1, MTOR, PGR, APLN, EGF,
ACSL1, LIPE, GCK, GPAT3, RRM2, IGFBP2, SERPINE2, TFPI, GADD45G, KCNH2, KRT8, ESR2, CCNB2, NGFR, FADS1, ENPP2, STC2, UCP1, ADAMTS1, ODC1, GFRA1, COL6A3, LIFR, BHLHE40, TAT,
HSD17B2, G0S2, IL1RN, HSP90AA1, SLC27A1, HBEGF, CPT1B, HAL, CDC6, ADIPOR2, BIK, SPC25, CEBPD, DRD1, GPNMB, MMP1, TGFBR2, EFHD1, FHL2, ALPL, HSPH1, JUNB, CTSH, PPL, CCN5,
NRP1, UBE2C, WNT5A, ALCAM, LPIN1, AREG, UGT2B17, IL18, TOP2A, CRYAB, SNCA, S100A8, G6PD, GSTA4, CCL11, CDH2, AKAP12, SMAD3, CDC20, NCF2, CDKN1C, PPP3CA, BBC3, SDS, LMCD1,
MBP, TSC22D1, PSAT1, TRIB3, XDH, CLU, RAF1, PROS1, SLC7A5, HGF, FGF2, PTGS1, SFRP2, BTG2, SP1, ST3GAL1, RBP4, DHRS3, HRAS, GCLC, FABP2, COMT, FABP5, MCL1, TPI1,
BCL2L11, PLTP, CPE, FMO5, BMP4, DHCR24, CRH, ACADVL, SQLE, SLC22A5, FAM107A, ANGPTL4, CCN1, SRC, PTGDS, EFNA1, EPHX1, CCL7, ANXA1, PLK2, ITGA2, S100A4, NGF, EDNRA, FGB,
TSHB, CYP3A5, UHRF1, BSG, KITLG, NPY, MMP7, BDKRB2, ALDH2, SELENOP, PDGFRB, TSC22D3, APOA4, BAK1, LYN, RASD1, ATF2, ALDOA, ENPP1, APOA1, CD151, SERPINC1, ITPR1, LDHA, CEACAM1,
TUBB2B, CASP6, ATP2B1, ELOVL3, SOCS2, TTR, DIO2, BID, E2F1, MAPK9, RBP1, P4HB, GRN, SLC1A5, PHLDA1, HSPD1, KDR, CDC42, CSF1, AURKB, CYB5A, CYP4B1, RAC1, CD38, PRKAA1,
HSD3B1, BGLAP, CDKN2C, LTF, MCM7, ACTA1, ACSL3, CCNE2, NR3C2, ALOX5AP, GLS, TGM2, NPPB, DCLK1, XIAP, PLD1, FABP3, MAF, ID1, IGF2R, CALB1, IER3, CTSK, BMP7, FKBP4,
GBP2, TIMP2, NUCB2, DSC2, AVP, ERRFI1, UNG, CIDEA, ACHE, NEDD9, ACTG1, IFIT1, GCNT2, MKNK2, CMBL, S100A9, MIF, HSPA8, CRISPLD2, HSPA1A, CREBBP, FBXO32, S100A6, INHBB, BRCA1,
PFKFB3, PDE4B, GPC1, UCP3, RGS10, GAPDH, EMP1, BCL3, ORM1, PCDH7, SRGN, PDGFB, ABCC4, NEXN, MYBL2, C1S, AKT2, CD9, CAPN2, MAFF, WFDC2, SPON1, ABCC1, ABCC5, CENPE,
NOS1, CHRNA4, HHIP, MYL1, ACP3, PRKCE, CNN1, FAH, GAS6, MCM2, STMN1, WAS, HPGD, EZR, ITGA1, FKBP1B, MT2A, HTR2A, THRA, IL15RA, CKS2, GSTT2, EEF2, MAP1LC3B, IVNS1ABP,
ECT2, INHBE, CHEK1, PDE5A, VCAN, PKLR, SMC2, RHOB, PMP22, NDRG2, PKP2, PTGIS, GAD2, PA2G4, GSTM2, SCNN1A, PDCD4, SLC16A1, NPM1, CCNG1, TLR2, TF, RORA, SLC2A5, MAP2K2,
KLK3, PDIA3, JAK1, IL12B, NID2, LGALS3BP, PLK4, MTHFD2, MGST3, CLDN4, PROM1, TXN, CD24, CD200, FAM110C, BMP2, NR2F1, LHCGR, ADAM9, ADCY7, SCPEP1, PIM1, SRXN1, KLF2, IGFBP6,
SERPINA3, PRKAA2, SLC16A3, RPS6KB1, IL1R1, DHFR, SYNPO, MMP16, DDR1, KIF20A, EGR2, PRDX2, SLC3A2, CFD, FBN1, SNAI1, ACAT2, MGST1, SNAI2, ACTG2, KLF6, TNFRSF10B, CYP26A1, RGS4, PBK,
PTPN1, RHOU, CD4, GDF10, PPP1R15A, PDGFA, EPHA4, IRX3, MAL, KLF9, PRKCD, TCF4, PROC, CD86, CASP1, PON1, PTEN, PRSS23, EFNB2, MTTP, JUND, ANGPT1, TNNC1, TUBB3, CYP24A1,
EHHADH, LGALS3, FRMD4B, SH3BP5, VDR, FBP1, ASAH1, TGM1, ACADL, POSTN, SLC39A8, TUBB2A, HSD3B2, NTRK2, CKB, PRKAR2B, HSD17B12, HES1, HSPA9, SLC1A2, S100A10, GRIA1, NME1, HSD17B7, STAT6,
COL5A1, DUSP10, CD81, FGD4, FAM13A, MBNL2, PCK2, ARC, BNIP3, HIPK2, ID4, TRIP13, XRCC1, KLF5, SELENBP1, SPHK1, FYN, RGS2, RUNX2, INHA, AGR2, PIK3R3, H2BC5, TRIM63, LAMA4,
NEDD4L, NR2F2, MAP2K3, NUCLEOLIN, GLUL, UGDH, MME, EIF4E, PKM, P2RX5, GDE1, SLC13A3, H19, AK4, THY1, OSBPL5, ATF6, GSTM5, ITGB1, ASGR1, CTSB, MET, FDPS, GPX2, HSPA2,
PLOD2, GPD2, SREBF2, KCNN2, RETSAT, PTK2, BHMT, IL33R, EPHA7, AMHR2, CSF1R, PHLDA2, RRAD, MCM10, GPLD1, KRT23, GJA4, SMOC2, MBNL1, ARNT, GPX4, SLCO2A1, CD8A, FOXQ1, PAK1,
GATA3, BGN, UGT1A6, FABP7, VASP, TNFRSF1A, CHUK, MYLK, AP1S1, ANGPTL2, CENPU, GRIN2B, S100A1, MDM2, PDLIM2, PIGR, PTTG1, HDAC2, RAMP1, IRF9, GAS1, GSTA3, ECI1, DECR1, PHGDH,
FGFR3, SLC30A1, JAG1, KLF10, HADH, GCH1, CD44, CISH, CDCA5, EGR3, BUB1, VNN1, MARCKS, CDO1, PEX11A, PRDX1, PNRC1, KEAP1, CAMK4, GUSB, CYP2S1, SLC7A11, ALAS1, CASP4, FZD5,
SLC6A3, CASP12, PDK1, PTP4A1, WNT4, F7, HLA-A, S100A16, RNF14, DEPTOR, CHKA, CDH11, KIF15, ASPH, PSMC2, BRCA2, PLA2G12A, RASL11B, TFDP2, GSTA1, HELLS, TBX3, SOD3, ALAD, PLSCR1,
AK2, RET, PTGES, SLC31A1, CAPN1, MLPH, BUB1B, CD52, FGL1, PTPRG, HOXD8, MTUS1, GRB10, CA3, MPHOSPH9, NRF1, CRYBG1, FADD, AFP, LOX, SFRP1, PSMA1, COQ8A, FGG, SIAH2,
TSKU, CYP7B1, KIF23, UGP2, SLCO3A1, ACOT1, BLNK, PNPLA3, RCAN2, IGSF1, NELL2, TSPAN4, RARB, TSPO, GATA4, NR5A1, LUM, FBLN1, IL13, EVI2A, BBOX1, FRZB, RORC, NNMT, IL17RB,
ATP1A1, KIF11, SESN1, FCGR2B, CNN2, PKP4, ROCK1, COL5A2, GRIA2, HADHB, WIPI1, MYH10, NFKB2, UBC, LITAF, MYB, SLC1A3, HSD17B11, CAVIN3, SKAP2, TCF7L2, HSDL2, CASP2, SULF2, DFFA,
HSPB8, CPT2, SMAD2, GRIK2, TCF7, SERPINB9, UBL3, RALB, FSCN1, NRAP, ST13, FCGR2A, HNRNPDL, RSAD2, MT1A, ABCD3, PPARGC1B, GNAI2, BTG1, CTSC, RELB, GAL, GCG, PLIN2, BCL6,
MAP2, TFAM, TRPV1, GEM, GPER1, LCK, TNFSF9, H6PD, STEAP4, TNFAIP3, LRG1, ITPR3, ENO1, TFF1, RXRA, FCGRT, PIM3, SULT1E1, MAP3K1, HERPUD1, PAPSS2, PLK3, SLC6A6, RICTOR, SHISA5,
SERTAD4, PENK, FCER1G, GSK3A, CXCL2, VEGFD, NFKBIB, HK2, ARG2, DNAJB9, COL14A1, ME3, COX7A1, LTBP4, PAH, MFGE8, NHERF1, SLC25A20, MGMT, TUBA1A, CCK, FGA, PRDX6, DHCR7, PDX1,
CDCA7, NPY1R, PLA1A, HPN, NEDD4, RARA, RFC3, HOMER1, SERPINA7, IFNGR1, SLC1A4, MCM6, PTHLH, CYP8B1, TMPO, DNMT3B, ALDOC, HOXB6, APEX1, ID3, BAIAP2L1, RHOBTB3, ATM, GRIN2A, SORBS1,
NRP2, UBB, FLNB, HIGD1A, SKP2, DUSP5, PLG, ALDH3A2, ALDH1A3, ARRDC3, OSGIN1, MUC1, SLPI, JAK2, PTK2B, FGF9, SCP2, FZD2, RBPMS, SLC25A33, DLX5, PPP1R1A, CYP3A7, ACO1, ATRNL1,
SC5D, MMP10, KLHL24, ACE, RGS3, LXN, PRODH, ATP1B3, PDLIM1, KPNB1, CELF2, NFIL3, BIRC2, FGFR1, SERPINB1, DNAJC12, DEK, DHRS9, TP53INP1, MAT1A, SLCO2B1, GPD1, CENPA, ASPNAT, GSTO1,
FLT1, GJB1, AKR1C3, IDH1, AGTR1, NUSAP1, SERPINH1, DNMT3A, PRKACB, BDH1, LOXL1, KMT2A, BEX1, PLCD4, ECHDC3, ALPK2, TTC39C, SOX5, CUL5, POLD2, CAMK2A, PPP1R3C, S100B, TTK, CTPS1,
PLP1, OGN, SERP1, COX7B, S1PR3, MYOF, BZW1, AIFM1, LOXL2, AXIN2, NOCT, ATP6V1A, LY6E, HSPA4L, OLR1, ABCB4, HSD17B4, DNAJB4, GAP43, FDFT1, SULT2A1, FEN1, VCL, SLC25A25, FNDC3B,
MX2, NUDT4, NDRG4, EIF2AK2, SRPX, CYP39A1, RAB30, RAB3D, MYOZ2, ATP5F1B, CXCL9, ATP1B1, MCM5, POU5F1, KRT19, IRF1, LYZ, YWHAB, DYNLL1, RPS6KA1, IFITM1, GREB1, CHEK2, HOPX, CD53,
WDHD1, B4GALT1, RARRES2, NUDT1, CABLES1, OAS1, SLC12A3, DLK1, SLC41A2, ITGA5, TAP1, ETS1, CD40LG, RACGAP1, IRF7, MXD4, PJA2, ZIC1, CREB3L3, GOLM1, JADE1, PLEKHA2, RGS5, IGFBP7, SLC7A2,
EFEMP1, MELK, TNFAIP2, ESRRA, P2RY2, TUBA4A, MDK, NFKBIZ, NRIP1, NREP, SLC29A1, RAD51AP1, NPPA, ASPM, LCAT, ILF3, GNA12, SLC7A8, SLC38A4, P4HA2, CRY1, GPR176, CDKN3, PLK1, TNC,
TYMS, REN, TST, CAPG, KPNA2, AOX1, ACTN2, REEP3, MYL6, SLC43A1, FABP6, PTPRA, RERG, CDC25B, CDK6, MAD2L1, TFAP2C, NUDT7, RRAS, ADA, MVD, PPM1B, ETFDH, FOXP1, TOB1,
ASF1B, AKR1D1, ENC1, CCL20, TXNRD1, CD74, IKBKB, PROCR, SPAG5, NINJ1, IRAK1, SRM, TMEM97, EPB41L2, MRPL15, CBFA2T3, ARRB1, HACL1, ATP2A1, BCR, OPLAH, PPP1CB, TSPAN5, FMOD, STX1A,
RRM1, TKT, CHAC1, SOX4, CFL1, CST3, NUF2, FBXO5, PGF, LIF, BECN1, BIRC3, MYL9, IL12A, PLAUR, GRIN1, INMT, SLC13A2, GAB1, MMD, LRRFIP1, SULT1C2, STX3, OLFM1, HPCAL1,
LTBP1, SEMA3C, GBP1, GPRC5C, NPR2, CRABP2, PSMA2, CDC25C, PSRC1, MX1, PTPRF, HNF1A, DES, ANXA4, UGCG, PDIA4, WEE1, KIFC2, QARS, PRKCB, PRIM2, APOA5, CCPG1, MYO5A, MAPT,
LEPR, SMAD7, LMNB1, TIPARP, PTCH1, PSMB9, PSMB4, CDT1, SMOX, SAA1, HTR1A, PDGFRA, CALCA, PDGFRL, FOXA3, MN1, DNAJC9, COX7A2, EBP, RIPK2, ALDH1B1, IFI44, TMSB10, ENG, TMT1A,
FIGNL1, TGFBR3, TALDO1, GZMA, BAZ1A, ADD3, AVPR1A, GSTT1, GPR83, MRPL20, TMT1B, PKDCC, SRPX2, TFPI2, MVP, TEK, LMNA, PMAIP1, RASA3, INSL3, NMI, PPIB, RBM24, SH3GLB1, DAB1,
TAC1, GNA13, GPRC5A, CAMK2N1, NET1, SPRR1A, SOX11, KDELR3, E2F3, MBD2, SEC63, CADM1, PTH1R, AURKA, EIF2AK3, SLC22A1, KRT17, CGA, SLC22A4, ZFP36L1, TPX2, PTMA, FMO3, SLC22A7, GJB2,
HSP90AB1, PCSK6, RIPK1, GLIPR1, CACNA2D1, ALOX12, POU2F1, MASP1, ABL1, EP300, ALAS2, MXD1, CXCL14, S1PR1, RUNX1, NUP155, ROR1, PALS2, BMP5, COL15A1, CDKN2A, HAT1, PGK1, CBR1, PGPEP1,
MFAP5, E2F4, DKK1, TGFBI, GDNF, PPP1R1B, TNFRSF12A, DNAJB1, GRK5, TIMELESS, APLP2, COL6A1, GLUD1, HPRT1, HMGB1, COL4A1, KIT, IL1R2, LRP4, LRIG1, ENAH, LY6D, KIF5B, ELOVL1, PSMB5,
CDCA8, CEBPG, RTN4, SOCS1, PDHA1, CAV2, DLAT, BCAR3, LIPG, DAP, SAT1, HOXA10, ARHGAP45, ANGPTL6, GNB4, PKN2, GPR88, HBG1, AQP3, GNAS, PGD, ABAT, KCNMA1, POLE2, HP,
NFATC4, RPA3, LPP, ANK1, FUCA1, CARD10, IFRD2, MYO5B, COX5B, PC, KCNJ8, MCM4, ERN1, VDAC1, YWHAE, DBP, AGTR2, SLC23A2, NBN, SHMT1, ASPA, SLC25A10, STAT2, NEUROG1, PCBP3,
SHBG, CDCA3, IL15, ANPEP, FAM3D, IFIT3, LEF1, CDC42EP5, CHAC2, CIB2, MAP4K1, RIPOR2, BBS2, TMEM47, COMMD3, PITPNC1, CLMN, GDPD3, PPP1R2, HEXA, CCN4, KLF13, GAS2, USP1, SLC5A5,
MAP3K5, HSPA4, CYP51A1, DPP4, ISYNA1, CEP55, WSB1, BLVRB, ETS2, CIRBP, EZH2, ACAT1, LAMC2, ACSL4, MYH6, THRB, ADORA1, HSD17B1, FST, MARCO, SLC25A30, KISS1, CALCRL, ENDOD1, MMP11,
IFI6, SIRT3, TNNI2, UCK2, SMPDL3A, BMI1, C1QC, GCLM, DNAJC3, DUSP4, DNAJA1, PCSK5, NCAPG2, PVALB, PDLIM7, PIGA, GOT2, HPCA, LYPD1, TEAD4, RBCK1, GRPEL2, RRP1B, PLIN5, ABTB3,
BRCC3, TSPAN2, RGS16, SDC1, NKAIN1, CMKLR2, ANTXR1, S100A13, POLD4, RUNX1T1, CPD, CD3D, GALM, PAX8, GPR137B, AACS, CRYM, CLTB, RHOBTB1, PSMB2, MB, TPD52L1, SLC4A4, ACOX2, SLC34A2,
AHSG, VCP, OXTR, CROT, FOXA1, SOX2, DDC, NES, ADRB2, CXCL5, CCNG2, SIPA1L2, MPC2, NTN4, OAZ2, LHFPL2, S100A14, SH3YL1, AMPD2, ECHDC2, MEOX1, ABHD11, DOK4, EFNB3, HSD17B10,
TNFAIP8, CSRP2, E2F2, ZBTB16, GINS2, ATP5F1A, E2F8, RBL2, COX6C, EDN2, TEF, ATP6V1B2, MAG, ARAF, COL2A1, HSF1, AGER, FOXM1, PRC1, ANKRD1, BACH1, EPN3, KHDRBS3, MMD2, LMTK1,
N4BP2L1, KCTD12, SOS1, TANK, SARDH, CHGA, ATXN3, PROX1, PHIP, SLC38A2, PADI2, COPB2, FGF7, RXRB, EIF5, GYPC, SRSF7, BET1L, BCLAF1, MAP1B, LAMB3, APOC1, NQO2, HDAC1, SLC6A4,
CD40, GLRX, CCNF, SLC12A2, IL4R, UBE2D2, NAV2, WWTR1, ALDH4A1, FAM107B, ORM2, CAMK2D, TBXAS1, SHCBP1, TNS1, CCR2, ADORA2A, NEFM, PGRMC2, GDPD5, MRPL49, MPZL2, ERC2, PPP1R15B, ATP9A,
CRLF1, PI4K2B, IL2RA, PCSK9, FAT1, CKAP2, GUCY1B1, BARD1, PDZK1, IER2, TFF3, CPS1, EPB41L1, LOXL4, STX8, ZIC2, EPCAM, SDC4, CCR5, GLB1, CAVIN2, ECM1, LTBR, ETV4, LIMA1,
DTYMK, PPM1A, EPO, STIP1, EIF1B, KIF2C, ABCC6, FLT3LG, PSMB8, ITGB5, PRIM1, XPC, CLK1, KYNU, POLA1, TNFRSF19, ANLN, ADORA2B, ELOVL5, OCLN, EEIG1, PLLP, TCF21, ZFR, LARP6,
UBA7, CACNB3, TOMM70, MYH14, APOBEC1, DVL1, TMEM37, RNASEH2A, DKK3, SULF1, APRT, FLNC, EI24, TCF3, MANF, RPS6KA2, SDCBP, GLS2, PTPRO, TYROBP, EFNB1, IFRD1, SLC19A1, KRT18, PAM,
NCOA3, MCAM, RPS6KA3, FOXA2, HHEX, SERPING1, CD83, BNIP3L, PECAM1, PLCB1, SLC1A1, UNC50, SLC75A1, TMEM204, MAN2B2, GPAA1, C1GALT1, PPAT, MRPS6, CREG1, SLC6A13, UBE2L6, RECK, TRPV6, KLF15,
MEOX2, LPAR1, NCAPG, MALAT1, PTGER2, UBE2T, BDKRB1, ADIPOR1, KLK6, EWSR1, GALR2, PFDN5, PLSCR4, CA4, RGL1, CHTF18, HOMER2, SNRPA, FRK, SOX9, TERT, GSS, CYP2A6, CFTR, ADAM17,
MAPKAPK2, CSNK2A1, PSMC5, EMP2, ATAD2, FBP2, HDAC3, ATP5PO, MT1X, RARRES1, TRAF4, COTL1, PLAAT3, PERP, CDKN2D, STK17B, RBBP8, RANBP1, ADRB3, NOTCH1, PBLD, SAMHD1, RNF19B, PIK3R2, RBX1,
NFE2, ITIH5, JCHAIN, TPM3, PLEKHB1, LMO4, IFNAR2, TREM2, SMOC1, KCNAB1, MSH3, CBS, SDK1, SLC39A14, ADH1A, SLC6A8, SPRR2D, RFLNB, ERCC8, SERPINA12, MICAL1, OBP2A, PPM1M, GDF3, LGMN,
SERPINA6, GARS1, HDAC5, IFIH1, MAPK13, ESRRG, DTL, MTHFD1, GLI1, DDX17, IL11, CDC25A, PLPP3, FOSL2, TACC3, NOL3, S100G, NRG1, LRAT, COL6A2, SH3BGRL, MXI1, PLCG2, RPA2, AP1S2,
ALDH8A1, TENM3, EPS8, EHD3, ZEB2, DDIT4L, ABCC8, PTPRK, CLDN7, HSPB6, PSMC3IP, ST3GAL5, SPRY1, AQP1, DLGAP5, H1-2, HBP1, ACTC1, COL11A1, NCAM1, BMP6, GMNN, AHNAK, ISLR, PAQR8,
RRP12, TUBB1, SNRPE, PRSS16, PHF19, UGT1A9, NOTCH2, F2RL1, HSPA1L, AQP7, ECE1, AMPD3, IFI27, ACADS, CRIP1, SCARB2, SPSB1, GSTK1, SLC25A5, SESN2, CTH, OAT, CHST15, UBTF, MAPK4,
PCP4, ZBP1, BCL6B, DPT, KRT4, GMDS, CCDC80, CRIM1, PLXDC2, CLIP4, EEF1A1, NCOA2, IL6ST, PER2, FGFR2, MCM3, RPL6, S100A11, RNASE4, MYO18A, RBL1, IFI30, BASP1, HSD17B6, ANK3,
CHPT1, EIF1, PSMC3, TM4SF1, IFITM3, NAB2, ARHGDIB, GM2A, PFKP, PF4, PHLDA3, TUBB6, COX4I1, QPCT, PLD3, PTPN21, CHCHD10, UBE3A, MYBBP1A, ARHGAP26, REV3L, GALNT10, JAM2, SMTN, EIF4EBP2,
TLN2, NPTX2, TENT5C, CLOCK, FOXC1, IGSF8, PLSCR2, LDLRAD4, PLA2G15, TP53INP2, HES2, PRSS35, HECTD1, CLSTN2, NIBAN2, RAB38, PPP2R2C, BAG3, STOM, ERO1A, DDB2, DMBT1, KAT2B, LIPA, CDK5,
GINS1, CHRNA3, DAB2, MAT2A, ALDH3A1, CHAF1B, RRAS2, MAP3K6, KLK1, PEPD, OPA1, CDK2AP2, KCNK5, PELO, NPAS2, EFEMP2, HMGN1, GNAT1, KCNJ5, FILIP1L, PTER, ARHGAP5, CDV3, FHL1, PYGL,
REL, ENO2, GLT8D2, ST7, ERP27, OSBPL10, MPP1, GOLIM4, VRK2, LILRB3, SCG3, NARF, S1PR5, MIS18BP1, RBMS3, STYX, GPSM1, PNLIPRP1, DNTT, PAMR1, GALC, USP46, UTF1, DUT, BOK,
RAD51C, PSMA5, COL12A1, EIF4G1, GDA, PDPK1, PLN, CCL4, SELP, TUBA1C, ARPP19, CHN2, KDM5B, BCAT2, G2E3, PLPP2, MATR3, PDLIM5, ELF1, TIMM17A, PTPRN, MYOG, NNAT, ADRA1B, MAFB,
RPS6, CEL, ANP32A, PFKL, DIO3, GNRHR, FANCD2, TES, GBE1, PTPRD, F8, BLM, SERPINB2, PHB1, CES1, ZEB1, CANX, BEX4, CD27, ATP10D, HCFC1R1, CREB3L2, OTUB2, KLF1, PNMT,
GREM2, CHDH, HLA-DRB5, SMURF1, TLE2, SAT2, TIMM10, GMPR, RAB3C, PRRC2A, TNFRSF10A, CPN1, RFC2, PPIC, MAPKAPK3, CTBP2, STBD1, OMD, PRRX1, ARHGEF2, VEGFB, FBXO9, LBR, TENT5A, COLEC12,
NRN1, TOR3A, RAI14, SELENOM, ERBB2, NPC2, SPDL1, PHYH, HOXA1, EPOR, PSMD1, SPON2, RND3, ZWINT, NT5E, RPSA, CYP27A1, THRSP, BOC, TRNP1, CAMTA2, PIEZO2, SPNS2, GLUD2, USP18,
RFC4, MYLIP, SAA3P, ATP8B1, TPD52, UMPS, FOLR1, RAB31, LAMB2, ADCY6, FANCC, PPP1R14A, SERINC2, MYOD1, VAMP2, PSD3, PRICKLE1, ST14, CD93, RALGDS, SLC2A9, HOXA9, EPHA3, KLK2, LRATD2,
KDM5A, GYS1, PRPF40A, SLCO4C1, AIF1L, BICD2, CALCR, SH3BP2, NIN, ITGA6, ATRX, ZFAND2A, ALDH6A1, CGB3, ISG15, SFPQ, CFI, AIF1, PPIF, CIDEC, PAFAH1B1, DNAJB6, RYR2, IER5, ANGPT2,
ESPL1, NSDHL, SLK, ABHD5, DDAH2, SIRT2, TARS1, AKAP1, PTPRE, PAK3, ST3GAL6, C6, SFN, DBI, PON2, TLE6, F5, MFAP3, AKR7A3, CCL22, ATP1A2, H1-0, RPS19, POLD1, SST,
F10, RGN, MSH6, DENND2B, MLYCD, PLCD3, MXRA7, CCNDBP1, OLFML1, IRAG2, ZKSCAN1, RAB3IL1, SLC24A3, SPIN4, ZNF354A, VRK1, MREG, SAC3D1, RANBP2, AK5, TGIF2, BLCAP, HBB, SLC4A8, SMAGP,
RPE, RAI2, POLR2J, RGMA, CADPS2, HNRNPAB, KNTC1, FOXP2, CSTF3, KIF1A, FXYD3, TPR, FLOT1, MOGAT1, GCKR, ARHGEF3, COX6B1, SLC12A1, GABARAPL1, NGEF, TNFRSF21, ACKR3, TCF19, NTRK1, USP2,
RHOA, TNFRSF1B, CTSS, VWF, HMMR, HDC, EREG, ELK1, SRD5A2, KCNN4, PRSS8, LAMP2, SNAP25, AGPAT3, PSEN2, ARID5B, PLXNA2, TPMT, HMGCL, ADAMTS5, MAP1LC3A, MBD1, ESM1, PRKCI, ARHGAP18

Set: Weight Gain
Link: http://ctdbase.org/detail.go?type=disease&acc=MESH:D015430
